PMC2689781__F7
Homo sapiens, Harmonizome dataset PFOCR Pathway Figure Associations 2023

Grade-dependent Proteomics Characterization of Kidney Cancer (Pathway Figure Optical Character Recognition, )

Study: PMC2689781
Link: https://pfocr.wikipathways.org/figures/PMC2689781__F7.html
Set type: pathway

Genes (12):
ALDOB, ENO1, PCK2, ENO2, PFKP, SUCLG2, GPI, ALDOA, FBP1, ALDOC, ADH1C, DLD
